# Gastric Cardia Adenocarcinoma

Organism: Homo sapiens
Source: miEAA, HMDD precursor

microRNAs (7):
hsa-mir-3196 hsa-mir-628 hsa-mir-141 hsa-mir-135b hsa-mir-1244-1 hsa-mir-770 hsa-mir-203a
